Organism: Homo sapiens
Source: KEA3, Cheng.PPI library
Content: binding partners compiled by Cheng and colleagues

Interacting proteins (5):
- CDC42 (cell division cycle 42)
- RAC1 (Rac family small GTPase 1)
- RHOQ (ras homolog family member Q)
- SFN (stratifin)
- TBK1 (TANK binding kinase 1)

Kinase: CDC42BPG (CDC42 binding protein kinase gamma)
